Transcription factor: ZNF844 (zinc finger protein 844)
Species: Homo sapiens
Database: ChEA3 tissue library, prostate
Content: genes co-expressed with the factor in samples of this tissue

Co-expressed genes (300):
ZNF347, ZNF506, ZNF665, CTD-2245F17.3, ZFP14, ZNF793, ZNF611, ZNF382, ZNF431, RPS6KA5, ZNF426, SAG, TMEM192, ZNF383, CA5A, ZNF554, ZNF667, ZNF713, FAM227A, CACNA1A, ZNF470, TRIM72, KIR3DX1, ZNF268, SPEF2,
ZNF556, ZBTB8A, ZNF570, GABPB2, ZNF549, ABRAXAS1, WDR31, ZNF445, ZNF829, ZNF568, MCF2L2, ZNF8, GPALPP1, ZNF44, TAF8, TBCK, ZNF788P, C5AR2, ZBTB25, ABCC9, ZNF429, TOGARAM2, LRRC57, TEX9, ZNF333,
RP11-307A17.2, ARHGEF9, ZNF677, NIBAN3, MAPKAPK5, MIPOL1, C2orf81, MTO1, FAM221A, ZNF329, CDKL5, WHAMMP3, ZNF70, PLA2G4C, SBF2, ZNF766, C4orf36, OPHN1, PCDHA4, C8orf34, SLC35E3, FAM228B, ZNF674, ZNF557, ZBTB8B,
ZNF141, ZNF440, ZNF101, ZKSCAN3, NKAP, ORC4, SCAND2P, ZNF675, ZNF493, ZNF850, TSPAN10, SCAI, FRRS1L, SLC25A16, RPAP2, KPNA5, TCF23, TCTN1, SSBP2, KIF6, DAPK2, CCDC30, TSLIG3C, RP11-286N22.8, TRAPPC2,
KIAA1328, CRYBB2P1, TRMT9B, ORAI2, ASB3, COL28A1, FAM47E, NPHP3, ASTN2, FCAR, RP5-1000K24.2, RP11-111M22.2, ZNF471, HINFP, FRK, SFT2D2, CYB5R5, TMEM45A, IKZF3, ZNF234, NANOG, ZNF264, IRGQ, ANKS4B, RILPL1,
TCAF2, ZNF791, CFAP54, SULT1B1, GARRE1, CACNG8, ZNF527, CCDC122, ZNF43, INTU, ADAMTSL3, ZNF320, KLHL33, GPR155, BLOC1S6, RP11-153M7.3, ABCA9, ALG11, ZDHHC15, DNAL1, MTRFR, SHISA9, KLHL6, EFCAB6, TBC1D8B,
EYS, SLC4A8, ZNF670-ZNF695, PCDHB1, KIAA2012, BCAS4, FBXL20, CYSLTR1, OLA1P3, ZC3H11D, HERC2P5, ZNF891, CTCFL, WDPCP, ATP10B, SLC60A2, SLC7A14, RP11-455G16.1, WHAMMP2, PPM1K, FAM241A, ODF2L, ATP9B, HERC2P8, MAGI2,
SPINK9, PGBD4, MGAT4C, SLC24A4, NOPCHAP1, LRCH3, ICA1L, DCDC1, FGF13, ACBD7, PTGES3L, WTIP, ZSCAN5A, RASGRP3, XKR4, DRC8, CHST12, KLRD1, KCNE4, C12orf76, ZNF546, ZNF37BP, ASPA, HTN1, CCDC125,
HELB, RSPH3, UGGT2, ZNF169, SLFN12L, ZNF773, HCAR1, TRIM73, ZNF774, HEMK1, ITK, TMEM266, OR7D2, RP11-10O17.1, FTO, RILPL2, TMEM182, SCN3B, PDE4C, DLEU1, ZNF519, GPR137C, HIF3A, GTF2IRD2, USHBP1,
TYW5, FSIP2, ZNF283, RPP14, ZNF660, NRDE2, P2RX5-TAX1BP3, LAIR1, EFHC1, CTD-2554C21.2, CCDC66, KLF8, GSG1, ATP6V0A2, TBC1D32, HACE1, MORC4, ZNF430, ZNF548, SLC27A5, GOLGA8R, BMPR1A, ZNF85, KYNU, HERC2P9,
ZNF483, ZNF200, ZNF321P, PEAK1, ADCY2, PLEKHA5, C4BPB, TPH2, AGO3, USP49, KCNV1, SMAD2, MEFV, CCR4, STK3, ZNF555, PAAF1, PARP15, OPA3, AP4S1, CEP112, VPS13B, SLC28A2, ATCAY, MAB21L3,
ZNF280D, RABGAP1L, HYKK, PGM5P2, ZNF562, CYP3A5, SSTR2, OR7E94P, IL12RB1, CFAP69, MYO15A, HERC1, TRMT10B, AL023806.1, ABCA6, ZC3H6, CACNB4, GIGYF2, HLA-DQA1, ZNF785, IFT81, ZNF26, GLIPR1L2, EPPIN, NCOR1
